# Progressive osseous heteroplasia

Organism: Homo sapiens
Source: Enrichr library Rare Diseases AutoRIF ARCHS4 Predictions
Set type: genes associated with a disease
Resource: https://amp.pharm.mssm.edu/geneshot/

Genes (200):
A2M ABCG8 ACAA1 ACADVL ACSM5 ADH1A ADH1B ADH6 AFM AGT AGXT AGXT2 AHSG AKT1 ALB ALDH2 ALDH4A1 AMBP ANG ANGPTL3 ANGPTL8 AOX1 APOA5 APOC1 APOC2
APOC3 APOC4-APOC2 APOH ARG1 ARHGEF10L ARHGEF11 ASGR1 ASGR2 ATN1 ATRN ATXN7L3 BAG6 BCL2L2 BHMT2 BOK BTBD2 C1RL C2 C2orf72 C3 C3P1 C4A C4B C4BPA C5
C6 C8A C8B C9 CDC42BPB CERS2 CES1 CFB CFHR2 CFHR5 CFI CHRD CLSTN3 CPB2 CSNK1D CTDSP1 CTIF CYP2C8 CYP2C9 CYP2D6 CYP2E1 CYP4A11 DAB2IP DNAJB2 DPYS
EPHX1 F11 F12 F2 F5 F7 F9 FCN2 FGA FGB FGFRL1 FGG FGL1 FTCD G6PC1 GAA GJB1 GLTPD2 GLUD1 GLYAT GNB1 GRAMD4 GRINA GSN GYS2
H6PD HAO1 HAO2 HGD HGFAC HNF4A HPD HPN HPR HPX HS6ST1 HSD17B6 ITIH1 ITIH2 ITIH3 ITIH4 ITPK1 KNG1 LAMB2 LDHD LMTK3 LRP1 LRP3 LRP5 MAOB
MAT1A MBL2 MINK1 MLXIPL MST1 MST1P2 MTND4P20 MTSS2 NFE2L1 NHERF2 NUCB1 OGFR ORM1 ORM2 PAH PC PCSK6 PCYT2 PLEKHM2 PLG PNPLA2 POR PPP1R12C PPP6R2 PRKACA
PROC PRODH2 PTPN23 RAB11FIP3 RARRES2 RBP4 RHOB RP5-966M1.6 RRBP1 RUSF1 RXRA SAA4 SEMA4G SERPINA1 SERPINA11 SERPINA4 SERPINA5 SERPINA7 SERPINC1 SERPIND1 SERPINF1 SERPINF2 SERPING1 SIK2 SLC12A4
SLC22A1 SLC22A7 SLC25A10 SLC25A47 SLC2A2 SLC38A10 SLC38A3 SLC4A2 SLC66A2 SNTB1 SYT7 TAOK2 TBC1D9B TF TGOLN2 TMEM37 TMT1A TNS2 TSPAN9 UGT1A4 UGT2B10 ULK1 UROC1 VTN ZNF358
